Organism: Bos taurus
Source: Gene Ontology annotations
Aspect: biological process
Evidence codes: IBA biological aspect of ancestor; IEA electronic annotation

Genes annotated directly (3):
- TRAM1 (translocation associated membrane protein 1): involved in, IEA
- TRAM1L1 (translocation associated membrane protein 1 like 1): involved in, IEA
- TRAM2 (translocation associated membrane protein 2): involved in, IEA

Genes annotated directly: involved in, IBA (4):
SEC61A2, SRP14, SEC61A1, SRP54

GO term: SRP-dependent cotranslational protein targeting to membrane, translocation
The process during cotranslational membrane targeting wherein proteins move across a membrane. SRP and its receptor initiate the transfer of the nascent chain across the endoplasmic reticulum (ER) membrane; they then dissociate from the chain, which is transferred to a set of transmembrane proteins, collectively called the translocon. Once the nascent chain translocon complex is assembled, the elongating chain passes directly from the large ribosomal subunit into the centers of the translocon, a protein-lined channel within the membrane. The growing chain is never exposed to the cytosol and does not fold until it reaches the ER lumen.
Identifier: GO:0006616
Synonyms: SRP-dependent cotranslational membrane targeting, translocation; SRP-dependent cotranslational protein-membrane targeting, translocation; translocation during SRP-dependent cotranslational protein targeting to membrane
Parent terms: is a intracellular protein transmembrane transport; part of SRP-dependent cotranslational protein targeting to membrane
